Organism: Danio rerio
Source: Alliance of Genome Resources disease annotations
Evidence codes: IEA electronic annotation

Associated genes (1):
- tmem67 (transmembrane protein 67): implicated via orthology, IEA based on TMEM67 (Hsa), Tmem67 (Mmu)

Disease: Joubert syndrome 6
A Joubert syndrome that has material basis in homozygous or compound heterozygous mutation in the TMEM67 gene on chromosome 8q22.
Identifier: DOID:0111001
Synonyms: JBTS6
Parent terms: is a Joubert syndrome; is a ocular motility disease; is a kidney disease
